# host cell plasma membrane

Organism: Escherichia coli K-12
Source: Gene Ontology annotations
Aspect: cellular component
Evidence codes: IEA electronic annotation

The plasma membrane surrounding a host cell.

Genes annotated directly (1):
- hlyE (hemolysin E): located in, IEA

Identifier: GO:0020002
Parent terms: is a host cell membrane
